Organism: Rattus norvegicus
Source: Gene Ontology annotations
Aspect: biological process
Evidence codes: IBA biological aspect of ancestor; IEA electronic annotation; ISO sequence orthology

Genes annotated directly (1):
- Dera (deoxyribose-phosphate aldolase): involved in, IBA; IEA; ISO

Further genes annotated to more specific terms (7):
- Xdh (xanthine dehydrogenase)
- Urah (urate (5-hydroxyiso-) hydrolase)
- Ada (adenosine deaminase)
- Gda (guanine deaminase)
- Pnp (purine nucleoside phosphorylase)
- Cda (cytidine deaminase)
- Urad (ureidoimidazoline (2-oxo-4-hydroxy-4-carboxy-5-) decarboxylase)

GO term: 2'-deoxyribonucleoside catabolic process
The chemical reactions and pathways resulting in the breakdown of any one of a family of organic molecules consisting of a purine or pyrimidine base covalently bonded to a sugar deoxyribose (a deoxyribonucleoside).
Identifier: GO:0046121
Synonyms: deoxyribonucleoside breakdown; deoxyribonucleoside catabolic process; deoxyribonucleoside catabolism; deoxyribonucleoside degradation
Parent terms: is a 2'-deoxyribonucleoside metabolic process; is a nucleoside catabolic process
Child terms with annotated genes: deoxyinosine catabolic process (4); deoxyadenosine catabolic process (5); deoxyguanosine catabolic process (5); pyrimidine deoxyribonucleoside catabolic process (1)
